Gene list: peribacteroid membrane
Species: Homo sapiens
Database: Harmonizome dataset COMPARTMENTS Text-mining Protein Localization Evidence Scores
Description: A membrane that surrounds one or more bacteroids (such as nitrogen-fixing bacteroids within legume root nodule cells). (Gene Ontology, GO_0043661)
Set type: cellular component
Association: protein-cellular component associations from automated text-mining of biomedical literature
Measurement: association by text-mining

Genes (18):
- NLRX1 (NLR family member X1)
- HMGA2 (high mobility group AT-hook 2)
- ATN1 (atrophin 1)
- UGDH (UDP-glucose 6-dehydrogenase)
- DNAH8 (dynein axonemal heavy chain 8)
- MIP (major intrinsic protein of lens fiber)
- XDH (xanthine dehydrogenase)
- CHKA (choline kinase alpha)
- GLUL (glutamate-ammonia ligase)
- SLC11A2 (solute carrier family 11 member 2)
- RAB1A (RAB1A, member RAS oncogene family)
- AQP1 (aquaporin 1 (Colton blood group))
- NDUFAB1 (NADH:ubiquinone oxidoreductase subunit AB1)
- CALM3 (calmodulin 3)
- CALM1 (calmodulin 1)
- CALM2 (calmodulin 2)
- OGDH (oxoglutarate dehydrogenase)
- GUSB (glucuronidase beta)
